GO term: negative regulation of meiotic cell cycle
Species: Caenorhabditis elegans
Database: Gene Ontology annotations
Description: Any process that stops, prevents or reduces the rate or extent of progression through the meiotic cell cycle.
Identifier: GO:0051447
Synonyms: down regulation of progression through meiotic cell cycle; down-regulation of progression through meiotic cell cycle; downregulation of progression through meiotic cell cycle; negative regulation of meiotic cell cycle progression; negative regulation of progression through meiotic cell cycle
Parent terms: is a negative regulation of cell cycle; is a regulation of meiotic cell cycle; is a negative regulation of reproductive process
Regulates: negatively regulates meiotic cell cycle
Child terms with annotated genes: negative regulation of meiotic nuclear division (5); negative regulation of meiotic cell cycle phase transition (3); negative regulation of meiotic cell cycle process involved in oocyte maturation (3)
Aspect: biological process
Evidence codes: IGI genetic interaction; IMP mutant phenotype

Genes annotated directly (1):
- lip-1 (Dual specificity protein phosphatase lip-1): involved in, IGI with let-60 PMID:12169634; IGI with mpk-1 PMID:12169634; IMP PMID:12169634

Further genes annotated to more specific terms (10):
bub-3, dpy-28, mei-1, met-2, oma-1, oma-2, pch-2, ppfr-1, wee-1.1, wee-1.3
